Progressive Neurological Conditions (part 4 of 15)
Homo sapiens, PanelApp Australia gene panels (green: diagnostic grade; amber: borderline; red: low evidence)

Parent terms: is a Neurology and neurodevelopmental disorders

Genes on the panel, continued:
- CSF1R: green, (unknown); (monoallelic; leukoencephalopathy, diffuse hereditary, with spheroids 1 MONDO:0800027) PMID:25935893 PMID:22934315; (biallelic; Brain abnormalities, neurodegeneration, and dysosteosclerosis, MIM# 618476; BANDDOS) PMID:30982609 PMID:33749994; (both monoallelic and biallelic (but biallelic mutations cause a more severe disease form); Brain abnormalities, neurodegeneration, and dysosteosclerosis, (MIM#618476)) PMID:24336230; 2 more
- CSGALNACT1: green, (biallelic; Congenital disorder of glycosylation; Skeletal dysplasia, mild, with joint laxity and advanced bone age, MIM# 618870) PMID:31705726 PMID:31325655
- CSMD1: green, (biallelic; complex neurodevelopmental disorder MONDO:0100038)
- CSMD2: red, (biallelic; Focal epilepsy - MONDO:0005384, CSMD2-related) PMID:31068362
- CSMD3: green, (biallelic; Epilepsy, MONDO:0005027, CSMD3-related)
- CSNK1A1: amber, (monoallelic; Infantile spasms, MONDO:0018097, CSNK1A1-related) PMID:40156289
- CSNK1E: red, (monoallelic; Developmental and epileptic encephalopathy, MONDO:0100062, CSNK1E-related) PMID:30488659 PMID:40751262
- CSNK2A1: green, (monoallelic; Okur-Chung neurodevelopmental syndrome, MIM# 617062) PMID:36588763
- CSNK2B: green, (monoallelic; Poirier-Bienvenu neurodevelopmental syndrome , MIM#618732); (monoallelic; Poirier-Bienvenu neurodevelopmental syndrome , MIM#618732) PMID:34041744 PMID:28585349
- CST3: green, (monoallelic; Cerebral amyloid angiopathy MIM#105150; Leukodystrophy, adult-onset, autosomal dominant, without amyloid angiopathy, MIM#621214) PMID:22435454 PMID:8866434; (monoallelic; Leukodystrophy, adult-onset, autosomal dominant, without amyloid angiopathy, MIM#621214) PMID:38489591
- CSTB: green, (biallelic; Epilepsy, progressive myoclonic 1A (Unverricht and Lundborg), MIM#254800) PMID:9012407 PMID:9054946; (biallelic; Epilepsy, progressive myoclonic 1A (Unverricht and Lundborg) MIM# 254800) PMID:32920378 PMID:18028412
- CTBP1: green, (monoallelic; Hypotonia, ataxia, developmental delay, and tooth enamel defect syndrome, MIM#617915) PMID:27094857 PMID:28955726
- CTC1: green, (biallelic; Cerebroretinal microangiopathy with calcifications and cysts, MIM#	612199) PMID:22267198 PMID:22387016; (biallelic; Cerebroretinal microangiopathy with calcifications and cysts, MIM# 612199) PMID:22267198 PMID:22387016
- CTDP1: green, (biallelic; Congenital cataracts, facial dysmorphism, and neuropathy (MIM#604168)) PMID:20301787
- CTH: amber, (biallelic; Cystathioninuria MIM#219500) PMID:12574942 PMID:20584029
- CTNNA2: green, (biallelic; Cortical dysplasia, complex, with other brain malformations 9, MIM#618174) PMID:30013181
- CTNS: green, (biallelic; Cystinosis, late-onset juvenile or adolescent nephropathic	219900; Cystinosis, nephropathic	219800)
- CTSA: green, (monoallelic; Brain small vessel disease 6 with leukoencephalopathy, MIM# 621394) PMID:31177426; (biallelic; Galactosialidosis, MIM# 256540) PMID:8514852 PMID:8968752 | red, (biallelic; galactosialidosis MONDO:0009737)
- CTSC: green, (biallelic; ectodermal dysplasia syndrome MONDO:0019287; Other disorders of complex molecule degradation) PMID:31282082 PMID:29884839; (biallelic; Haim-Munk syndrome MIM#245010; Papillon-Lefevre syndrome MIM#245000) PMID:10581027
- CTSD: green, (biallelic; Ceroid lipofuscinosis, neuronal, 10, MIM# 610127; MONDO:0012414) PMID:16685649 PMID:16670177
- CTSF: green, (biallelic; Ceroid lipofuscinosis, neuronal, 13 (Kufs type) MIM#615362) PMID:25274848; (biallelic; Ceroid lipofuscinosis, neuronal, 13, Kufs type	615362) PMID:27668283; (biallelic; Ceroid lipofuscinosis, neuronal, 13, Kufs type, MIM# 615362) PMID:28749476 PMID:27668283
- CTSK: green, (biallelic; Pycnodysostosis	265800) PMID:25725806
- CTU2: green, (biallelic; Microcephaly, facial dysmorphism, renal agenesis, and ambiguous genitalia syndrome, MIM#618142) PMID:33559988
- CUL1: green, (monoallelic; Neurodevelopmental disorder, MONDO:0700092, CUL1-related)
- CUL3: amber, (monoallelic; Neurodevelopmental disorder with or without autism or seizures, MIM# 619239; Global developmental delay) PMID:32341456
- CUL4B: green, (x-linked; Mental retardation, X-linked, syndromic 15 (Cabezas type), 300354) PMID:22182342 PMID:17236139
- CUX2 (cut like homeobox 2): green, (monoallelic; Epileptic encephalopathy, early infantile, 67, MIM#618141) PMID:2963073 PMID:29795476
- CWF19L1: green, (biallelic; Spinocerebellar ataxia, autosomal recessive 17, MIM#	616127) PMID:33012273 PMID:36453471; (biallelic; Spinocerebellar ataxia, autosomal recessive 17, 616127; Autosomal recessive spinocerebellar ataxia type 17, 616127)
- CYBRD1: red, (monoallelic; Iron metabolism disease, MONDO:0002279, CYBRD1-related) PMID:15338274 PMID:27884173
- CYC1: green, (biallelic; Mitochondrial complex III deficiency, nuclear type 6 MIM#615453) PMID:23910460 PMID:34252606
- CYCS: green, (monoallelic; Thrombocytopenia 4, MIM#612004) PMID:18345000 PMID:24326104
- CYFIP2: green, (monoallelic; Epileptic encephalopathy, early infantile, 65, MIM#618008) PMID:29534297
- CYLD: amber, (monoallelic; Frontotemporal dementia and/or amytrophic lateral sclerosis 8, MIM# 619132) PMID:32666117 PMID:32666099; (monoallelic; Frontotemporal dementia and/or amytrophic lateral sclerosis 8, MIM# 619132) PMID:32185393
- CYP27A1: green, (biallelic; Cerebrotendinous xanthomatosis, MIM# 213700); (biallelic; Cerebrotendinous xanthomatosis MIM#213700; Disorders of bile acid biosynthesis) PMID:20301583; (biallelic; HMSN; Cholestanol storage disease); (biallelic; Cerebrotendinous xanthomatosis, MIM#	213700; Cerebrotendinous xanthomatosis,  infantile-onset diarrhoea, juvenile-onset cataract, young adult-onset tendon xanth); 4 more
- CYP2U1: green, (biallelic; Spastic paraplegia 56, autosomal recessive, MIM#615030) PMID:23176821; (biallelic; Spastic paraplegia 56, autosomal recessive, 615030) PMID:23176821 PMID:32006740; (biallelic; Spastic paraplegia 56, autosomal recessive, MIM#	615030) PMID:30111349 PMID:33107650 | amber, (biallelic; Spastic paraplegia 56, autosomal recessive 615030) PMID:27292318 | red, (biallelic; Spastic paraplegia 56, autosomal recessive, 615030)
- CYP7B1: green, (biallelic; Childhood to adult-onset spastic paraplegia and bladder dysfunction, periventricular white matter abnormalities on MRI, one patient described with SNCV); (biallelic; Bile acid synthesis defect, congenital, 3 MIM#613812; Spastic paraplegia 5A, autosomal recessive MIM#270800) PMID:9802883 PMID:18252231; (biallelic; Spastic paraplegia 5A, autosomal recessive, MIM#	270800) PMID:19439420 PMID:18252231; (biallelic; Spastic paraplegia 5A, autosomal recessive, MIM#	270800) PMID:24117163 PMID:19439420
- D2HGDH: green, (biallelic; D-2-hydroxyglutaric aciduria MIM#600721) PMID:25778941 PMID:31349060; (biallelic; L2-Hydroxyglutaric aciduria)
- DAB1 (DAB adaptor protein 1): red, (biallelic; Neurodevelopmental disorder, MONDO:0700092, DAB1-related)
- DAG1: green, (biallelic; Muscular dystrophy-dystroglycanopathy (limb-girdle), type C, 9, 613818) PMID:21388311 PMID:25934851 | red, (biallelic; Muscular dystrophy-dystroglycanopathy (congenital with brain and eye anomalies), type A, 9; Muscular dystrophy-dystroglycanopathy (limb-girdle), type C, 9, 6138) PMID:25934851
- DAGLA: green, (monoallelic; Neuroocular syndrome 2, paroxysmal type, MIM# 168885) PMID:35737950
- DAGLB: green, (biallelic; Parkinson disease, MONDO:0005180, DALGB-related) PMID:35715418 PMID:40244389
- DALRD3: amber, (biallelic; Developmental and epileptic encephalopathy, 86 MONDO:0030054) PMID:32427860 PMID:39482881
- DAO: red, (monoallelic; Amyotrophic Lateral Sclerosis) PMID:29274788 PMID:29895397
- DAP3: green, (biallelic; Perrault syndrome 7, MIM# 621101) PMID:39701103
- DARS1 (aspartyl-tRNA synthetase 1): green, (biallelic; Hypomyelination with brainstem and spinal cord involvement and leg spasticity, MIM# 615281) PMID:25527264 PMID:23643384; (biallelic; Hypomyelination with brainstem and spinal cord involvement and leg spasticity, MIM#	615281) PMID:23643384
- DARS2: green, (biallelic; Charcot-Marie-Tooth disease, axonal, type 2LL, MIM# 621485) PMID:20506600 PMID:19592391; (biallelic; Leukoencephalopathy with brain stem and spinal cord involvement and lactate elevation; Leukoencephalopathy with brain stem and spinal cord involvement and lacta); (biallelic; Leukoencephalopathy with brain stem and spinal cord involvement and lactate elevation, MIM#	611105) PMID:17384640 PMID:15002045; (biallelic; Leukoencephalopathy with brain stem and spinal cord involvement and lactate elevation, MIM# 611105) PMID:17384640 PMID:15002045 | amber, (biallelic; Leukoencephalopathy with brain stem and spinal cord involvement and lactate elevation, MIM#	611105) PMID:17384640 PMID:15002045
- DBH: green, (biallelic; Dopamine beta-hydroxylase deficiency, MIM#223360) PMID:11857564
- DBT: green, (biallelic; Maple syrup urine disease, type II (MIM#248600))
- DCAF17: green, (biallelic; Woodhouse-Sakati syndrome, MIM#	241080) PMID:19026396 PMID:20507343; (biallelic; Woodhouse-Sakati syndrome); (biallelic; Woodhouse-Sakati syndrome MONDO:0009419; Dystonia) PMID:18175354 PMID:36185913 | red, (unknown)
- DCAF8: amber, (monoallelic; ?Giant axonal neuropathy 2, autosomal dominant, 610100; HMSN) PMID:24500646
- DCTN1: green, (monoallelic; Perry syndrome, MONDO:0008201); (monoallelic; Neuronopathy, distal hereditary motor, type 7B, MONDO:0011879) PMID:12627231 PMID:15326253 | red, (monoallelic; Perry syndrome MIM#168605) PMID:24343258
- DCX: green, (x-linked; Lissencephaly, X-linked, MIM# 300067; Subcortical laminal heterotopia, X-linked 300067) PMID:10915612 PMID:9489699 | red, (lissencephaly spectrum disorders MONDO:0018838)
- DCXR: amber, (biallelic; Pentosuria MIM#260800; Disorders of pentose metabolism) PMID:22042873
- DDC: green, (biallelic; Aromatic L-amino acid decarboxylase deficiency, MIM# 608643) PMID:20505134; (biallelic; Aromatic L-amino acid decarboxylase deficiency, MIM# 608643); (biallelic; Aromatic L-amino acid decarboxylase deficiency, MIM# 608643; Infantile-onset parkinsonism & dystonia) PMID:33983693 PMID:36928758; (biallelic; Aromatic L-amino acid decarboxylase deficiency, 608643; Dystonia) PMID:20505134
- DDHD1: green, (biallelic; Hereditary spastic paraplegia 28, MONDO:0012256) | red, (biallelic; spastic paraplegia; sensory neuropathy) PMID:28818478
- DDHD2: green, (biallelic; Spastic paraplegia 54, autosomal recessive, MIM#	615033; MONDO:0014018) PMID:23486545 PMID:24482476; (biallelic; Autosomal recessive paraplegia 54 (#615033). Complex form of disease ataxia reported amongst the phenotypic features in Citterio et al. (2014), Journal of Neuro)
- DDOST (dolichyl-diphosphooligosaccharide--protein glycosyltransferase non-catalytic subunit): green, (biallelic; DDOST-congenital disorder of glycosylation MONDO:0013789) PMID:22305527
- DDX39B: green, (monoallelic; neurodevelopmental disorder MONDO:0700092, DDX39B-related) PMID:39918047
- DDX3X: green, (x-linked; Intellectual developmental disorder, X-linked, syndrome, Snijders Blok type MIM# 300958) PMID:30266093 PMID:26235985
- DEAF1: green, (both monoallelic and biallelic; Neurodevelopmental disorder with hypotonia, impaired expressive language, and with or without seizures 617171; Vulto-van Silfout-de Vries syndrome 615828) PMID:30923367 PMID:26048982
- DEGS1: green, (biallelic; Leukodystrophy, hypomyelinating, 18 618404); (biallelic); (biallelic; Leukodystrophy hypomyelinating 18, MIM#618404) PMID:31186544 PMID:30620337
- DENND2B: green, (monoallelic; Neurodevelopmental disorder (MONDO:0700092), DENND2B-related)
- DENND5A: green, (biallelic; Epileptic encephalopathy, early infantile, 49, MIM# 617281) PMID:27431290 PMID:27866705 | red, (biallelic; Developmental and epileptic encephalopathy 49, MIM# 617281) PMID:32734340 PMID:27866705
- DENND5B: green, (monoallelic; Neurodevelopmental disorder with white matter anomalies, MONDO:0700092, DENND5B-related)
- DENR: amber, (monoallelic; Neurodevelopmental disorder, MONDO:0700092, DENR-related) PMID:27239039
- DEPDC5: green, (both monoallelic and biallelic; Epilepsy, familial focal, with variable foci 1 MIM#604364; Developmental and epileptic encephalopathy 111, MIM#	620504) PMID:31444548 PMID:23542697
- DES: green, (both monoallelic and biallelic (but biallelic mutations cause a more severe disease form); Myofibrillar myopathy 1, MONDO:0011076)
- DGAT2: amber, (monoallelic; Charcot-Marie-Tooth disease, MONDO:0015626, DGAT2-related) PMID:26786738
- DGUOK: green, (biallelic; Mitochondrial DNA depletion syndrome 3 (hepatocerebral type), MIM# 251880; Portal hypertension, noncirrhotic, 1, MIM# 617068) PMID:11687800 PMID:12874104; (biallelic; General Leukodystrophy & Mitochondrial Leukoencephalopathy; Mitochondrial Leukoencephalopathy); (biallelic; Mitochondrial DNA depletion syndrome 3 (hepatocerebral type), MIM# 251880; Portal hypertension, noncirrhotic, 1, MIM# 617068)
- DHCR24: green, (biallelic; Desmosterolosis, MONDO:0011217)
- DHCR7: green, (biallelic; Smith-Lemli-Opitz syndrome MIM#270400; Disorders of sterol biosynthesis) PMID:7560069 PMID:9634533
- DHDDS: green, (biallelic; Congenital disorder of glycosylation, type 1bb, MIM# 621567) PMID:27343064 PMID:21295283; (both monoallelic and biallelic; Developmental delay and seizures with or without movement abnormalities, MIM#617836; Congenital disorder of glycosylation, MIM#613861) PMID:29100083 PMID:27343064; (monoallelic; Developmental delay and seizures with or without movement abnormalities, OMIM:617836) PMID:29100083 PMID:33798445 | amber, (monoallelic; Developmental delay and seizures with or without movement abnormalities, MIM# 617836; Myoclonic Epilepsy) PMID:29100083
- DHFR (dihydrofolate reductase): green, (biallelic; Megaloblastic anemia due to dihydrofolate reductase deficiency, MIM#	613839) PMID:21310276 PMID:21310277 | amber, (biallelic; Megaloblastic anemia due to dihydrofolate reductase deficiency, MIM# 613839) PMID:21310276 PMID:21310277
- DHH: green, (biallelic; 46,XY gonadal dysgenesis-motor and sensory neuropathy syndrome, MONDO:0011766) PMID:31018998 PMID:29471294
- DHODH: green, (biallelic; Miller syndrome MIM#263750; Disorders of pyrimidine metabolism) PMID:19915526
- DHPS: green, (biallelic; Neurodevelopmental disorder with seizures and speech and walking impairment, MIM#618480) PMID:30661771
- DHRS9: amber, (biallelic; Genetic epilepsy, MONDO:0100575, DHRS9) PMID:40945732 PMID:32752300
- DHRSX: green, (biallelic; Congenital disorder of glycosylation, type 1DD, MIM# 301133) PMID:38821050; (biallelic; Congenital disorder of glycosylation, type 1DD, MIM#	301133) PMID:38821050
- DHTKD1: green, (biallelic; 2-aminoadipic 2-oxoadipic aciduria MONDO:0008774) | amber, (monoallelic; Charcot-Marie-Tooth disease axonal type 2Q MONDO:0014012)
- DHX16: green, (monoallelic; Neuromuscular disease and ocular or auditory anomalies with or without seizures, MIM# 618733) PMID:36211162
- DHX30: green, (monoallelic; Neurodevelopmental disorder with severe motor impairment and absent language, MIM#617804) PMID:29100085
- DHX9: green, (monoallelic; Charcot-Marie-Tooth disease, MONDO:0015626, DHX9-related) PMID:37467750
- DIAPH1: green, (biallelic; Progressive microcephaly-seizures-cortical blindness-developmental delay syndrome, MONDO:0014714)
- DIP2C: green, (monoallelic; Neurodevelopmental disorder (MONDO#0700092), DIP2C-related)
- DLAT: green, (biallelic; Pyruvate dehydrogenase E2 deficiency 245348; Dystonia) PMID:39007626 PMID:20022530; (biallelic; Pyruvate dehydrogenase E2 deficiency MIM#245348) PMID:34138529
- DLD: green, (biallelic; Dihydrolipoamide dehydrogenase deficiency MIM#246900) PMID:3769994 PMID:8506365
- DLG4: green, (monoallelic; Intellectual developmental disorder, autosomal dominant 62 MIM#618793) PMID:33597769
- DLL1: green, (monoallelic; Intellectual disability; autism) PMID:31353024
- DMD: green, (x-linked; Becker muscular dystrophy 300376) PMID:20301298; (x-linked; Duchenne muscular dystrophy 310200; Becker muscular dystrophy 300376) PMID:20301298
- DMGDH: red, (biallelic; Dimethylglycine dehydrogenase deficiency MIM#605850) PMID:11231903 PMID:18937046
- DMXL2: green, (biallelic; Epileptic encephalopathy, early infantile, 81, MIM#	618663) PMID:31688942 PMID:30237576
- DNA2: green, (monoallelic; Progressive external ophthalmoplegia with mitochondrial DNA deletions, autosomal dominant 6 MIM#615156) PMID:31636600 PMID:23352259; (both monoallelic and biallelic; Seckel syndrome 8, MIM#615807; Progressive external ophthalmoplegia with mitochondrial DNA deletions, autosomal dominant 6 MIM#615156) PMID:24389050 PMID:31045292
- DNAH14: red, (biallelic; Neurodevelopmental disorder (MONDO#0700092), DNAH14-related)
- DNAJA3: amber, (biallelic; Mitochondrial disease, MONDO:0044970, DNAJA3-related) PMID:34750646 PMID:30770860
- DNAJB2: green, (biallelic; Neuronopathy, distal hereditary motor, autosomal recessive 5 (MIM#614881)); (biallelic; Neuronopathy, distal hereditary motor, autosomal recessive 5 (MIM#614881)) PMID:22522442 PMID:25274842
- DNAJB4: green, (both monoallelic and biallelic; distal myopathy MONDO:0018949; Myopathy, MONDO:0005336, DNAJB4-related) PMID:36512060 PMID:36264506
- DNAJB6: green, (monoallelic; Muscular dystrophy, limb-girdle, type 1E, 603511) PMID:26847086 PMID:26338452
- DNAJC12: green, (biallelic; Hyperphenylalaninemia, mild, non-BH4-deficient, MIM#	617384) PMID:28132689 PMID:30139987; (biallelic; Hyperphenylalaninemia, mild, non-BH4-deficient, MIM#617384); (biallelic; Hyperphenylalaninemia, mild, non-BH4-deficient, 617384)
- DNAJC13: red, (monoallelic) PMID:30788857 PMID:24218364
- DNAJC19: green, (biallelic; 3-methylglutaconic aciduria, type V MIM#610198) PMID:16055927 PMID:17244376; (biallelic; 3-methylglutaconic aciduria, type V 610198; dilated cardiomyopathy with ataxia (DCMA) syndrome)
- DNAJC3: green, (biallelic; Ataxia, combined cerebellar and peripheral, with hearing loss and diabetes mellitus, MIM# 616192) PMID:25466870 PMID:32738013; (biallelic; juvenile-onset diabetes mellitus-central and peripheral neurodegeneration syndrome, MONDO:0014523) PMID:34654017 PMID:34630333
- DNAJC30 (DnaJ heat shock protein family (Hsp40) member C30): green, (biallelic; Leber Hereditary Optic Neuropathy, MIM#619382)
- DNAJC5: green, (monoallelic; Ceroid lipofuscinosis, neuronal, 4 (Kufs type), MONDO:0008083) PMID:22978711 PMID:21820099; (monoallelic; Ceroid lipofuscinosis, neuronal, 4 (Kufs type), MONDO:0008083); (monoallelic; Ceroid lipofuscinosis, neuronal, 4 (Kufs type), MONDO:0008083) PMID:21820099 PMID:22073189
- DNAJC6: green, (biallelic; Parkinson disease 19a, juvenile-onset - MIM#615528; Parkinson disease 19b, early-onset - MIM#615528) | amber, (biallelic; Parkinson disease 19a, juvenile-onset - MIM#615528; Parkinson disease 19b, early-onset - MIM#615528)
- DNAJC7: amber, (monoallelic; amyotrophic lateral sclerosis) PMID:31768050 PMID:40802071
- DNM1: green, (both monoallelic and biallelic; Developmental and epileptic encephalopathy 31A, autosomal dominant, MIM# 616346; Developmental and epileptic encephalopathy 31B, autosomal recessive, MIM# 62035) PMID:25262651 PMID:27066543
- DNM1L: green, (both monoallelic and biallelic; Encephalopathy, lethal, due to defective mitochondrial peroxisomal fission 1, MONDO:0013726)
- DNM2: green, (monoallelic; autosomal dominant centronuclear myopathy MONDO:0008048) PMID:16227997 PMID:33458580; (both monoallelic and biallelic (but biallelic mutations cause a more severe disease form); Centronuclear myopathy 1	160150	AD	3 Charcot-Marie-Tooth disease, axonal type 2M, MIM#	606482; Charcot-Marie-Tooth disease, dominant intermediate B, MIM#	606482); (monoallelic; Charcot-Marie-Tooth disease, axonal type 2M, MIM# 606482; Charcot-Marie-Tooth disease, dominant intermediate B, MIM# 606482) PMID:15731758 PMID:17636067 | red, (monoallelic; Complicated hereditary spastic paraplegia) PMID:26517984
- DNMT1: green, (monoallelic; Hereditary sensory neuropathy-deafness-dementia syndrome, MONDO:0013584)
- DNMT3B: amber, (monoallelic; Facioscapulohumeral muscular dystrophy MONDO:0001347) PMID:27153398 PMID:33004076
- DOCK3: green, (biallelic; Neurodevelopmental disorder with impaired intellectual development, hypotonia, and ataxia, MIM#618292)
- DOCK6 (dedicator of cytokinesis 6): green, (biallelic; Adams-Oliver syndrome 2 MIM#614219) PMID:28884918 PMID:40481473
- DOCK7: green, (biallelic; Developmental and epileptic encephalopathy 23 MIM#615859; MONDO:0014371) PMID:24814191 PMID:30771731
- DOHH: green, (biallelic; Neurodevelopmental disorder, DOHH-related (MONDO#0700092)) PMID:35858628
- DOK7: green, (biallelic; Myasthenic syndrome, congenital, 10	254300) PMID:31453852 PMID:32360404
- DOLK: green, (biallelic; DK1-CDG, MONDO:0012556; Congenital disorder of glycosylation, type Im, MIM# 610768) PMID:17273964 PMID:22242004; (biallelic; Congenital disorder of glycosylation type Im, 610768) PMID:23890587 PMID:28816422
- DOP1A: green, (both monoallelic and biallelic; Neurodevelopmental disorder, MONDO:0700092, DOP1A-related) PMID:42164854 PMID:38818041
- DPAGT1: green, (biallelic; Congenital disorder of glycosylation, type Ij, MIM# 608093; DPAGT1-CDG MONDO:0011964) PMID:12872255 PMID:22492991
- DPM1: green, (biallelic; Congenital disorder of glycosylation, type Ie, MIM# 608799) PMID:23856421 PMID:16641202; (biallelic; Congenital disorder of glycosylation, type Ie, 608799) PMID:23856421
- DPM2: green, (biallelic; Congenital disorder of glycosylation, type Iu, MIM#615042) PMID:23109149 PMID:33129689 | amber, (biallelic; Congenital disorder of glycosylation, type Iu, MIM#615042) PMID:23109149
- DPM3: green, (biallelic; Muscular dystrophy-dystroglycanopathy (limb-girdle), type C, 15	MIM#612937) PMID:19576565 PMID:28803818; (biallelic; Muscular dystrophy-dystroglycanopathy (limb-girdle), type C, 15 , MIM#612937; Muscular dystrophy-dystroglycanopathy (congenital with impaired intellectual devel) PMID:31266720 PMID:28803818
- DPYD: green, (biallelic; Dihydropyrimidine dehydrogenase deficiency 274270; 5-fluorouracil toxicity 274270); (biallelic; Dihydropyrimidine dehydrogenase deficiency, MIM# 274270) PMID:19296131 PMID:10071185; (biallelic; Dihydropyrimidine dehydrogenase deficiency MIM#274270; 5-fluorouracil toxicity MIM#274270) PMID:8051923
- DPYS: green, (biallelic; Dihydropyrimidinuria MIM#222748; Disorders of pyrimidine metabolism)
- DRD1: green, (biallelic; Neurodevelopmental disorder, MONDO:0700092, DRD1-related) PMID:41966088 PMID:37048120
- DRD2: green, (monoallelic; Combined dystonia, MONDO:0020065, DRD2-related; dystonia) PMID:33200438
- DROSHA: amber, (monoallelic; Neurodevelopmental disorder (MONDO#0700092), DROSHA-related) PMID:35405010
- DRP2 (dystrophin related protein 2): green, (x-linked; Charcot Marie Tooth, intermediate X-linked; HMSN) PMID:22764250 PMID:26227883
- DSCAM (DS cell adhesion molecule): green, (biallelic; Neurodevelopmental disorder (MONDO:0700092), DSCAM-related) PMID:42063257 PMID:28600779
- DSE (dermatan sulfate epimerase): red, (biallelic; Ehlers-Danlos syndrome, musculocontractural type 2 (MIM# 615539)) PMID:23704329
- DST: green, (biallelic; Neuropathy, hereditary sensory and autonomic, type VI MIM#614653) PMID:28468842 PMID:32528525; (biallelic; Neuropathy, hereditary sensory and autonomic, type VI, MIM#	614653; MONDO:0013839) PMID:22522446 PMID:30371979
- DSTYK: amber, (biallelic; Spastic paraplegia 23, MIM#270750) PMID:28157540 PMID:23862974
- DTNA: green, (monoallelic; Muscular dystrophy, MONDO:0020121, DTNA-related)
- DTYMK: amber, (biallelic; Neurodegeneration, childhood-onset, with progressive microcephaly (MIM# 619847))
- DYNC1H1: green, (monoallelic; Cortical dysplasia, complex, with other brain malformations 13, MIM# 614563) PMID:21820100 PMID:32788638; (monoallelic; Charcot-Marie-Tooth disease, axonal, type 20, MIM# 614228) PMID:21820100 PMID:32788638 | red, (monoallelic; Spinal muscular atrophy, lower extremity-predominant 1, AD, MIM# 158600)
- DYRK1A: green, (monoallelic; Mental retardation, autosomal dominant 7, MIM# 614104; MONDO:0013578) PMID:25707398 PMID:21294719
- DYSF (dysferlin): green, (biallelic; Muscular dystrophy, limb-girdle, type 2B 253601; Myopathy, distal, with anterior tibial onset  606768) PMID:32978841 PMID:27602406; (biallelic; Myopathy, distal, with anterior tibial onset, 606768; Miyoshi muscular dystrophy 1, 254130) PMID:23243261
- EARS2: green, (biallelic; Leigh syndrome MONDO:0009723; Combined oxidative phosphorylation deficiency 12 MIM#614924) PMID:22492562 PMID:23008233; (biallelic; Combined oxidative phosphorylation deficiency 12, MIM#	614924; Leukoencephalopathy with thalamus and brainstem involvement and high lactate) PMID:22492562 PMID:23008233 | red, (biallelic; Combined oxidative phosphorylation deficiency 12 MIM#614924) PMID:22492562
- EBF3: green, (monoallelic; Hypotonia, ataxia and delayed development syndrome, 617330)
- EBP: amber, (x-linked; Chondrodysplasia punctata, X-linked dominant (MIM#302960)) PMID:12509714
- ECHS1: green, (biallelic; Mitochondrial short-chain enoyl-CoA hydratase 1 deficiency, MIM#	616277) PMID:32677093 PMID:32858208; (biallelic; Leigh syndrome MONDO:0009723) PMID:26000322 PMID:25393721; (biallelic; Mitochondrial short-chain enoyl-CoA hydratase 1 deficiency, MIM# 616277) PMID:35098523; (biallelic; Mitochondrial short-chain enoyl-CoA hydratase 1 deficiency, MIM#	616277) PMID:31399326 PMID:25125611
- ECM1: green, (biallelic; Urbach-Wiethe disease, MIM# 247100) PMID:27398129 PMID:26336196; (biallelic; Urbach-Wiethe disease, MIM# 247100) PMID:28434238
- EDEM3 (ER degradation enhancing alpha-mannosidase like protein 3): green, (biallelic; Congenital disorder of glycosylation, type 2V, MIM# 619493) PMID:34143952
- EED: red, (monoallelic; Cohen-Gibson syndrome, MIM# 617561)
- EEF1A2: green, (monoallelic; Mental retardation, autosomal dominant 38, MIM# 616393; MONDO:0014617) PMID:24697219 PMID:32196822
- EEF1B2: green, (biallelic; Neurodevelopmental disorder MONDO:0700092; non-syndromic ID and seizures) PMID:31845318 PMID:21937992
- EEF2: red, (monoallelic; ?Spinocerebellar ataxia 26) PMID:15732118 PMID:23001565
- EEFSEC: green, (biallelic; Neurodevelopmental disorder with progressive spasticity and brain abnormalities, MIM#621102) PMID:39753114
- EFHC1: red, (monoallelic; {Epilepsy, juvenile absence, susceptibility to, 1}, 607631; {Myoclonic epilepsy, juvenile, susceptibility to, 1}, 254770) PMID:31056551 PMID:28370826
- EFTUD2: green, (monoallelic; Mandibulofacial dysostosis, Guion-Almeida type, MIM#610536) PMID:22305528 PMID:19334086
- EGR2: green, (both monoallelic and biallelic; Charcot-Marie-Tooth disease, type 1D 607678 AD; Dejerine-Sottas disease 145900 AD, AR) PMID:11523566 PMID:31852952
- EHMT1: green, (monoallelic; Kleefstra syndrome 1, MIM# 610253; MONDO:0027407) PMID:16826528 PMID:19264732
- EIF2AK2: green, (monoallelic; Intellectual disability; white matter abnormalities) PMID:33236446 PMID:33866603; (monoallelic; Intellectual disability; white matter abnormalities) PMID:32197074; (monoallelic; Leukoencephalopathy, developmental delay, and episodic neurologic regression syndrome, MIM# 618877; Neurodevelopmental Syndrome); (monoallelic; Leukoencephalopathy, developmental delay, and episodic neurologic regression syndrome, MIM# 618877)
- EIF2B1: green, (both monoallelic and biallelic; Leukoencephalopathy with vanishing white matter MIM#603896; Neonatal diabetes mellitus, MONDO:0016391, EIF2B1-related) PMID:11835386 PMID:26285592; (biallelic; Leukoencephalopathy with vanishing white matter MIM#603896); (biallelic; Leukoencephalopathy with vanishing white matter, MIM#	603896)
- EIF2B2 (eukaryotic translation initiation factor 2B subunit beta): green, (biallelic; Leukoencephalopathy with vanishing white matter MIM#603896); (biallelic; Leukoencephalopathy with vanishing white matter, MIM#603896; Ovarioleukodystrophy, MIM# 603896) PMID:21484434 PMID:14566705; (biallelic; Leukoencephalopathy with vanishing white matter, MIM#	603896)
- EIF2B3: green, (biallelic; leukoencephalopathy with vanishing white matter MONDO:0011380) PMID:11835386 PMID:19158808; (biallelic; Leukoencephalopathy with vanishing white matter, MIM#	603896); (biallelic; Leukoencephalopathy with vanishing white matter MIM#603896)
- EIF2B4: green, (biallelic; leukoencephalopathy with vanishing white matter MONDO:0011380) PMID:11835386 PMID:12707859; (biallelic; Leukoencephalopathy with vanishing white matter, MIM#	603896); (biallelic; Leukoencephalopathy with vanishing white matter MIM#603896)
- EIF2B5: green, (biallelic; Leukoencephalopathy with vanishing white matter, MIM#	603896); (biallelic; leukoencephalopathy with vanishing white matter MONDO:0011380) PMID:11704758 PMID:12325082; (biallelic; Leukoencephalopathy with vanishing white matter MIM#603896)
- EIF2S3: green, (x-linked; MEHMO syndrome MIM# 300148) PMID:33714664 PMID:32799315
- EIF3F: green, (biallelic; Mental retardation, autosomal recessive 67, MIM#	618295) PMID:30409806
- EIF4A2: green, (monoallelic; Neurodevelopmental disorder with hypotonia and speech delay, with or without seizures, MIM# 620455) PMID:37485550; (both monoallelic and biallelic; Neurodevelopmental disorder with hypotonia and speech delay, with or without seizures, MIM# 620455)
